achondrogenesis type IA
Rattus norvegicus, Alliance of Genome Resources disease annotations

An achondrogenesis that results in abnormal ossification of the located in vertebral column or located in spine.

Identifier: DOID:0080054
Synonyms: ACG1A; achondrogenesis, Houston-Harris type; achondrogenesis type 1A; Houston-Harris achondrogenesis
Parent terms: is a autosomal recessive disease; is a spinal disease; is a achondrogenesis; is a achondroplasia
Evidence codes: IEA electronic annotation

Associated genes (1):
- Trip11 (thyroid hormone receptor interactor 11): implicated via orthology, IEA based on TRIP11 (Hsa), Trip11 (Mmu)
